# positive regulation of connective tissue replacement involved in inflammatory response wound healing (GO:1904598)

Organism: Rattus norvegicus
Source: miEAA, GO Annotations mature

microRNAs (1):
rno-miR-17-5p
